# Muscle Hypertonia

Organism: Homo sapiens
Source: Rat Genome Database disease ontology annotations
Evidence codes: EXP inferred from experiment; IAGP association of genotype and phenotype; ISO sequence orthology

Abnormal increase in skeletal or smooth muscle tone. Skeletal muscle hypertonicity may be associated with PYRAMIDAL TRACT lesions or BASAL GANGLIA DISEASES.

Genes annotated directly (3):
- BCAN (brevican): ISO from OMIA PMID:15971896
- OXT (oxytocin/neurophysin I prepropeptide): EXP from CTD PMID:2862618
- CAPN1 (calpain 1): IAGP from ClinVar PMID:25741868

Further genes annotated to more specific terms (251):
GPHN, IQSEC2, WFS1, CACNA1D, EIF2AK2, CYP2D6, KCNMA1, TUBB4A, TTBK2, GABRB2, TNR, SPTBN1, SCN8A, TCF20, PMM2, EXOSC8, MTHFR, CAMK2B, ATAD1, PRKN, AP1G1, KIF7, HPD, VPS13A, GLRX5,
FRMPD4, EEFSEC, CIC, TBCE, CACNA1G, STUB1, LAMA2, IDH2, RINT1, TUBA4A, MARS2, CLN6, PUM1, CSF1R, TMEM67, POLR3B, RNASEH2A, LMNA, KCNQ2, PIK3R5, HUWE1, POLA1, GLRA1, GNB1, SCYL1,
EP300, COL1A1, PNPLA6, AMPD2, CACNB4, MT-ATP6, RAB11A, KCNA3, TNFAIP3, STEEP1, NEFL, SLC2A1, VPS35, ALS2, CYP7B1, EIF2AK1, KMT2B, NTS, ELOVL4, NFIX, RLIM, KCNC3, KLHL7, EYA1, SCAMP5,
VAMP1, CTSD, ATP2B3, TBX19, ANKFY1, CYP2U1, PGBD5, NBAS, REEP1, OPHN1, TBC1D24, ABCC9, NPY, STXBP1, SAMD9L, RTN2, HARS1, TUBB3, LOC126806658, UFC1, KCNV2, SACS, TH, VPS4A, CNTNAP1,
PIGT, ARX, HEXA, APP, CEP290, SYNE2, SNX14, SPG11, HTRA1, GLRB, DAB1, GBA1, AFG2B, TARDBP, CTNNB1, FA2H, CHMP1A, APOB, DARS2, DDX3X, POLG, ZBTB18, SHMT2, SART3, KIF1C,
CP, SLC16A2, MTR, TCF4, CPT2, KIF1A, GALC, ATRX, RNASEH2B, AHDC1, ORC3, DYRK1A, TCEAL1, SETD1B, GRIA3, PAH, DNMT1, SPTAN1, GATAD2B, CUL4B, CTC1, TUBB2B, COQ4, ATP5F1A, MTPAP,
INTS8, ATP8A2, GCH1, PDHA1, AFG3L2, UGP2, SF3B4, TMEM151A, NAGLU, FOXG1, CNKSR2, PMP22, SCN2A, RARB, ATL1, GJC2, TMX2, MORC2, SDHA, NPC1, ARSA, GRIN2A, KCNT1, TRAPPC4, POT1,
SDHAF1, CNR1, KIF5A, RANBP2, LETM1, KY, COL4A1, ATP7B, SETX, MTOR, PMPCA, SURF1, ARNT2, ADRA2A, GFAP, MCOLN1, BCAS3, TGFBR1, SYNJ1, SLC1A4, SETBP1, POLR3A, KCTD7, PPT1, NTRK1,
NSRP1, IFIH1, KRAS, MAGEL2, TUBB, ATP1A3, SPAST, MRPS34, HPDL, MECP2, TRAK1, RYR1, CHD3, C19orf12, HSD17B4, DDHD1, CHP1, SNRNP200, PDE8B, MKS1, ALDH18A1, KDM5C, OGT, GRIN1, STN1,
PLA2G6, CACNA1C, WASHC5, RYR3, ATP1A2, CREBBP, AFG2A, NKX6-2, ROGDI, PEX10, RAB3GAP1, SYNE1, ARHGEF9, SQSTM1, GAMT, SLC6A5, SLC25A46, SPG7, ADCY5, KAT6A, FAT2, MED27, CCDC88C, AP4M1, TANGO2,
GAD1

Identifier: DOID:9008941
Synonyms: Detrusor Muscle Hypertonia; Detrusor Muscle Hypertonias; Hypermyotonia; Hypermyotonias; Infantile Hypertonia; Infantile Hypertonias
Parent terms: is a Neuromuscular Manifestations
Child terms with annotated genes: myofibrillar myopathy 7 (1); Muscle Rigidity (23); Muscle Spasticity (232)
